Organism: Homo sapiens
Source: GenCC gene-disease validity submissions

Genes (1):
- ROR2 (ROR family WNT receptor 2): definitive (autosomal dominant, Ambry Genetics); strong (autosomal dominant, Labcorp Genetics (formerly Invitae)) PMID:10700182 PMID:10986040; strong (autosomal dominant, PanelApp Australia) PMID:10932186 PMID:10932187; definitive (autosomal dominant, G2P) PMID:10700182 PMID:10986040; 1 more

Disease: brachydactyly type B1
Identifier: MONDO:0007220
